Organism: Homo sapiens
Source: miEAA, miRTarBase mature

microRNAs (8):
- hsa-miR-125b-5p
- hsa-miR-193a-5p
- hsa-miR-6783-5p
- hsa-miR-3115
- hsa-miR-4437
- hsa-miR-4674
- hsa-miR-24-3p
- hsa-miR-6824-5p

microRNA set: HKR1
